Organism: Homo sapiens
Source: Harmonizome dataset DGIdb Drug Targets 2026
Set type: drug
Association: protein-drug associations by data aggregation and curation
Measurement: association by data aggregation

Genes (20):
PPY, UGT1A6, UGT1A5, UGT1A8, UGT1A3, UGT1A7, GSR, UGT1A10, UGT1A4, HTR3A, UGT1A9, KCNE2, KCNE1, UGT1A1, CYP3A5, SLC6A4, ABCB1, HTR2A, CYP3A4, CYP2D6

Gene set: ONDANSETRON HYDROCHLORIDE
Link: https://dgidb.org/results?searchType=drug&searchTerms=ONDANSETRON HYDROCHLORIDE
